Organism: Schizosaccharomyces pombe
Source: PomBase single-locus phenotype annotations

Genes whose perturbation gives this phenotype (1):
- bgs1 (primary septum and spore wall linear 1,3-beta-glucan synthase catalytic subunit Bgs1): bgs1-191 (amino_acid_mutation, Not assayed or wild type, microscopy) PMID:10545452

Phenotype: inviable elongated binucleate aseptate cell
A cell phenotype observed in the vegetative growth phase of the life cycle in which a cell is inviable, is elongated, and has two nuclei but no septum.
Identifier: FYPO:0004684
Synonyms: inviable elongated binucleate aseptate cell during vegetative growth; inviable elongated binucleate aseptate vegetative cell; lethal; elongated binucleate aseptate cell
Parent terms: is a inviable elongated multinucleate aseptate vegetative cell; is a binucleate aseptate vegetative cell
